Organism: Mus musculus (genes given as human orthologs)
Source: Harmonizome dataset Allen Brain Atlas Adult Mouse Brain Tissue Gene Expression Profiles
Set type: tissue
Association: gene-tissue associations by differential expression of gene across tissues
Measurement: gene expression by in situ hybridization

High expression (181):
ALX3, SALL1, EOMES, OTOP2, FRZB, CDHR1, ADCY8, FILIP1L, FAM184A, KCNB2, GCNT1, RASA2, ABL2, PPFIBP1, SP8, KANK3, PRSS36, APOLD1, FAM171B, LGR6, CPA6, PPP3CC, SCYL2, LAMA3, FBLN2,
NMB, NPFFR2, HOMER2, PCBP3, SALL3, LHX9, DLGAP4, MAP3K1, CACNA1D, PLPPR5, KIF2A, PTN, CCDC88A, CIMAP1C, SYNPR, FOSB, GNG4, INHBA, IPO13, LRP4, PCDH10, GALNTL6, AKAP13, UBA7, CACNG5,
TSPAN15, PPM1J, NAV1, PLEKHA5, FGF8, PPM1E, PRIM1, SYT10, ZEB2, PPIC, COL24A1, ZBTB38, AMIGO1, PLEKHA1, SOX4, ANKDD1B, HEYL, LGR5, GPSM1, KIAA0513, PNISR, LRRC55, PLEKHA2, DCLK2, GRB2,
EEPD1, PTPRO, SHANK2, CTBP2, CDIN1, ROBO2, ITGAV, FXN, MPP2, CDK11A, EML5, SIPA1L1, ADAMTS19, TTPAL, DCX, CSDC2, TNPO1, CPNE4, JAM2, TSHZ1, ZNRF1, HYCC1, NTN4, SLC27A1, CCDC33,
TRDN, FURIN, CAPN6, TMEM35A, ANKS4B, KCNF1, TJP1, ADAMTS5, COL6A1, FSTL5, PRSS23, NDNF, ABR, TXNRD3, ISLR, HES5, ARX, XRCC3, KDM6B, CASP2, NRROS, LUC7L2, CNIH4, ERC2, SNX7,
PENK, LUC7L3, SDR42E1, FBXO22, MED26, RAP1B, OR10W1, MEIS2, C11orf96, KDM5B, SCN10A, GAREM1, PBX3, FOS, GRIA2, APC, DEPTOR, PITPNM3, MALT1, DLX2, SLC16A8, DMRTC2, DYRK1B, NAB1, GRIK5,
RASA3, RGR, SCUBE1, SORCS2, IGSF3, OR1Q1, PTEN, PCDHGA11, RHOBTB3, TOP2B, RAB3B, GJD2, ASIC1, HEY2, PID1, GNAI3, SLC9A9, ADGRB1, NMT2, ASIC4, GARIN5B, TSACC, FLVCR2, SLC30A2, C1QTNF4,
CCL11, ZNF12, PSME4, PROK2, IRF2BPL, PPP1R3C

Low expression (271):
NRF1, SLC6A18, MYL2, SLC24A1, KDELR2, CHRNA1, UGT3A1, DSG3, PTPN18, CEACAM1, UBXN10, STK17B, C14orf39, CECR2, APLN, CLEC4M, UBE2L6, BCAM, ELF4, TEX26, OR4D5, CFL2, TAAR9, PIGH, CORIN,
BNIPL, OR52D1, CEP57, VPS13C, PRPF4, DENND6A, IL10RA, ABRACL, TSGA13, OR5A1, CABYR, GBX2, RXFP2, A1BG, BATF, MIA, KISS1R, PTCHD3, SLC6A16, VPS51, TAGLN2, NPB, DTL, ANXA9, ZDHHC1,
CLDN14, RARRES1, NMRK2, DNAJC25, NINJ1, ZNF616, BLOC1S1, ADAMTS3, MIS18BP1, EVPL, GRAP, RGN, FREY1, NGFR, PALS1, COP1, HDX, MSL1, POC1B, RFTN2, BANF2, GJB3, IFTAP, SLC26A1, PIDD1,
SMIM5, NR1H4, QNG1, GYS2, TMEM258, CHIT1, LHX1, POLG2, UBQLNL, SLC35H1, INIP, TAS1R1, ACSM5, UBFD1, CSRP2, SLC25A13, IL7R, CAPRIN2, SYNDIG1, PKIB, PPP1R3A, ACER3, IGFALS, PNMA5, CCDC18,
ANKRD44, BLOC1S5, CERS3, CPT1A, NPAS3, GJD3, HACD4, CCL4, TMPRSS15, PDCL3, CYS1, GNRHR, XPNPEP2, JAG1, MAP4K2, ETFA, RNF128, RHBG, PTGES3L, CDK1, PRSS33, TXNDC8, IMMP2L, SAMD11, ME1,
STK33, CAST, ACSL1, ASPM, SLC9B2, TEX47, HP, FGF17, ILDR1, EPHB2, SUMO3, RRAGB, MMGT1, KLRD1, PYROXD2, COLEC11, INTS3, EYA4, HIGD1C, IL18RAP, RNASE11, TAAR5, TELO2, ZCWPW2, INO80D,
C19orf18, ZNF566, UCP3, PRXL2B, MPC1, RECQL5, GJD4, ELMOD3, STIL, TEKT1, ELOVL7, CFAP70, COPRS, PAQR7, SLC30A5, NRL, TEKT4, CTSW, TRPV6, MAGEE2, CREBL2, TPH1, DIPK1A, ARHGAP28, PYCR2,
RIIAD1, CCT8L2, USPL1, MOB3A, OR56A4, ANKRD24, TXNIP, IRF6, ATP2C1, PPFIBP2, ICE2, BPIFC, CRYBB3, AGXT2, FBXL18, RPL26, DGCR2, PLGRKT, SLC1A6, MBNL1, NEU4, MIB2, BIRC2, SLAMF1, CLDN23,
DOP1B, GP2, MAP2K3, NLRC3, BST1, ADAMTSL4, GOSR1, LSS, PRSS35, MFSD1, SLC8B1, TMED1, GUCA2A, ADGRF1, CLEC6A, PCNX3, SLC27A2, IGFBP3, RAB9B, C16orf78, NENF, MAD1L1, OOEP, CRYGS, APCS,
PCDHA7, CTRB2, FOXA2, MANBA, CPEB2, FES, WDR64, HMX1, CEACAM20, LRRC71, RIC3, LDAH, STAT5A, PLXNB3, ANGPT4, ANLN, ELAPOR2, PTPRCAP, MZT1, GTPBP8, ADGRV1, ATMIN, NUP37, PROM1, PSEN1,
DNAJC3, LAPTM5, PSMB1, ZIC4, AKR7A2, GNAT2, MCAM, DDX52, SLC7A13, CLDN22, DCST1, TPMT, RCHY1, INTS9, FDX1, DEFB116, RGS3, EMC10, QTRT2, GGN, RMC1

Gene list: ventral pallium
The pallial region located next to the pallium-subpallium boundary. (Uber Anatomy Ontology, UBERON_0014913)
